# Sp7 (Sp7 transcription factor 7) (part 1 of 3)

Organism: Mus musculus
Source: TFLink, small- and large-scale evidence

Targets (7445):
Zfp141, Haus5, Gins3, Sult6b1, Glrx3, Phf12, Stt3b, Sfr1, Atp6v0d1, Errfi1, Usp36, Clic3, Tmem167b, Mrps34, Mrps2, Tbc1d17, Rmnd5b, Sema4d, Agk, Pik3cd, Dctn6, Tkt, Asph, Dynll2, Acat2,
Denr, Hspa14, Dclk1, Fbxl3, Ascc2, Cfh, Ddost, Ilrun, Thbs1, Zbtb7c, Mindy1, Trim68, Trib2, Pkp4, Ddhd1, Syvn1, Lrrc28, Polr1has, Spryd3, Abhd12, Tbkbp1, Ptgfr, Tspan11, Sh3bp4, Cyren,
Tmem263, Adgrb2, Psmf1, Ehmt1, Fabp12, Coxfa4l3, Eif4e, Rab24, Rusc1, Zfp608, Cnppd1, Afp, Rtel1, Flt3l, Mecr, Ier3, Odf2l, Prkcg, Lurap1l, Otulin, Tob2, Mrs2, Tomm5, Rasa4, Lrrc42,
Dap, Snapin, Pptc7, Phf3, Slc6a6, Pigl, Mrpl10, Gid8, Bcl2l11, Coro1b, Ino80d, Phex, Trib1, Nmnat2, Esco1, Mettl4, Srr, Rhog, Smad4, Strn4, Zbtb7b, Nrep, Atosb, Dclre1b, Elob,
Clba1, Trim44, G430095P16Rik, Pin4, Hspbap1, Dus1l, Phf23, Pisd, Tlk2, Myl12a, Larp7, Ccny, Ddx59, Cdc5l, Cmss1, Fcor, Armh3, Fn3krp, Zcwpw1, Gpn2, Pink1, Tmem138, Pten, Fbxw7, Ddx21,
Zfp74, Atosa, Spty2d1, Nyap1, Jak2, Tmcc2, Dck, Polr3gl, Slc25a20, Ebpl, Flvcr2, Nop56, S100a16, Zc3hc1, Tlcd1, Poglut1, Zc3h13, Eid2, Recql5, Aspscr1, Gemin4, Atr, Hrh1, Lpin2, Akap11,
Map2k5, Uqcrh, Plekhg5, Parl, Rap1gds1, Eprs1, Cptp, Eps15l1, Tor1aip1, Zfp532, Hdhd5, Smim14, Arhgef18, Slc2a4, Slc25a51, Upf2, Knl1, Xxylt1, Kdm5c, 2810021J22Rik, Mfsd11, Usp1, Ccni, Cbr2, Get3,
Nexn, Kiz, Tceanc2, Dhps, Gdf5, Pomgnt1, Cd2ap, Crip1, Rubcnl, Rft1, Inf2, Polr2e, Setd3, Nop16, Cpsf4, Cacnb2, Bloc1s6, Luc7l2, Tle6, Eif5b, Rxfp3, Nutm1, Nrm, Slc66a3, Tpp2,
Otulinl, Cxxc1, Dnase1l1, Pym1, Dnlz, Bcorl1, Socs3, Myl6b, Birc6, Aldh5a1, Peds1, Zkscan17, Rrp15, Ube2ql1, Prr13, Amotl1, Foxs1, Ctsa, Parp2, Nfyc, Itpkc, Cog2, Hddc3, Dhdds, Fam227b,
Uhmk1, Rnf6, Irf2bpl, Fxr1, Rflnb, Spag9, Bdp1, Gper1, Tmem11, Fndc1, Crem, Srl, Serping1, Coa8, Appl2, Cops8, Coa5, Sack1d, Cand1, Tlcd3a, Lsm7, Tbc1d10b, Herpud1, Slc39a7, Arpc1a,
Pop5, Prickle4, Dcp1a, Supt6, Fbxl20, Gm21981, Cmip, B4galt6, Spns2, Kat8, Fig4, Ppil4, Trim34a, Tmem106b, Rpn1, Atp6v1h, Arhgef6, Psmd4, Chmp1a, Asf1b, Kat6a, Ccdc170, Rrp7a, Twist1, Gm9922,
Btbd1, Zzz3, Cttnbp2nl, Lrrc61, Timm13, Nifk, Map2k1, Setd1a, Lsmem1, Zfp975, Atp8b4, Actg1, Aox1, Ndufb8, Cep85, Nr1d1, Copa, Atp6v0a1, Pax5, Steap3, Zfp839, Arl2bp, Vsir, Tmbim6, Irf2bp2,
Hgsnat, Xkr8, Hdac4, Cdc14a, Pvr, Kidins220, Nudc, Nt5c2, Brd1, Grk5, Fgfr1, Rps2, Tial1, Ap4m1, Rnf13, Arhgap29, Tha1, Krt80, Mrpl19, Kat2b, Mest, Smim8, Chaf1a, Gtf2i, Abhd13,
Rab12, Lrrfip1, Zkscan14, Psmd2, Hmgb1, Smarca4, Mtss1, Klf9, Rexo1, Zbtb8os, Gm10964, Srrm3, Gbf1, Gpsm1, Lsm4, Nfkbiz, Cul3, E130114P18Rik, Trpc4ap, Cnot7, Zfp189, Fbxl12, Xaf1, Mxra8, Orc1,
Tstd2, Hps4, Mrpl45, Lamb2, Wnt11, Rin1, Dynlt1, Sp100, Mrps11, Sirt1, Dnajb2, Tnrc6c, Eloc, Zgpat, Sar1a, Slx4ip, Gspt1, Ache, Vps51, Coa4, Mettl15, Eda2r, Ints13, Ttc39d, Dnmt3a,
Rgs12, Hilpda, Tsg101, Ppm1m, Smg7, Pls3, Znrf3, Rock2, Commd4, Hsbp1, Txnip, Traf4, Asxl1, Ca3, Egr3, Ark2c, Supt7l, R3hdm1, Acad11, Patz1, Birc2, Hsd17b11, Lpcat3, Rpl4, Cnp,
Enkd1, Kif17, Rabggta, Eif3f, Kdm1a, Gpatch2l, Dgat2, Pepf, Fbxo21, Shisa5, Bltp3b, Nuggc, Clns1a, Arid4b, Ttc16, Cebpz, Rgcc, Tchp, Asic1, Cstb, Ttc1, Tdrd7, Ube2b, Wdr70, Lypla2,
Mtmr9, Nckap5, Pars2, Med17, Cct4, Zfp160, Fbxo33, Plekha2, Kbtbd7, Asphd1, Klhdc2, Dmap1, Gtf3c3, Hspb2, P3h1, Auh, Lasp1, Hic2, Rad18, Pias3, Rufy1, Zfp112, Atg2b, Ogfod2, Mknk2,
Bzw1, Atg4c, Ostm1, Trp53, Zdhhc14, Gfap, Proser1, Aggf1, Ccdc71, Fth1, Mplkip, Trmt44, Abca8b, Thoc1, Cnpy2, Slc35a4, Dpy19l3, Nr4a3, Ppp4r2, Gpalpp1, Lactb, Dhx33, Mcee, Ankrd13d, Itgb4,
Ube2d1, Rad23a, Fem1b, Ehd3, Atp11c, Nfil3, Sh3glb1, Selenbp1, Tcaf1, Sae1, Armcx1, Pter, Jade1, Klf10, Slc25a19, Itgb1bp1, Scx, Ap3s2, Arhgap28, Hars2, Dnajc24, Nolc1, Qki, Glud1, Mydgf,
Ap3s1, Arhgef2, Zfp184, Ankrd39, Lrba, Lmf2, Nip7, Nudt4, Ulk2, Tent5d, Dync1li2, Mideas, Arfgef2, Mpdz, Irf2, Ube2s, Utp23, Kras, Mavs, Ypel1, Map1lc3b, Ccnd2, Ube2j1, Bambi, Sephs2,
Dipk2a, Nipsnap2, Tmem131l, Nfyb, Rictor, Pwwp3b, Prpf4, Sec24d, Sdc2, Mob1a, Sorcs2, Nsd2, Hspa4l, H4c1, Nsmce3, Fam171b, Gpr37, Tk1, Slc38a12, Rbis, Rer1, Mien1, Mccc1, Ccnk, Nynrin,
Rgs19, Ripor2, Pemt, Fam193b, Tmem68, Tbc1d16, Nudt18, Kansl1, Cdip1, Zfp277, Ppp1r15b, Scnm1, Bms1, Trpm8, Rpap2, Rbbp7, Akap1, Morc3, Atg9a, Ddb1, Mtdh, Msantd3, Cox20, Accs, Camp,
Adgrd1, B4galt5, Mllt6, Bbip1, Polr2a, Fancg, Ints5, Nob1, Rps24, Rgs2, Psmg1, Taf3, Abce1, Prdx3, Izumo4, Adprh, Mdm4, Cox6c, Usp27x, Cenpn, Clec2g, Klf4, Adprm, Ttc39b, Slc25a45,
Snap47, Osbpl8, Tnfaip8l2, Uba3, Septin9, Ephb2, Aloxe3, Adprhl1, Igf1r, Zfp760, Qtrt1, Ube2g2, Slc9a8, Myo10, Lars2, Znrf2, Copz1, Kif15, Dennd10, Iftap, Bud13, Evi2a, Irx2, Tmsb10, Zfp748,
Rasgrp2, Fst, Sft2d1, Yipf3, Tln1, Ado, Nek4, Tyw2, Dusp7, Cul9, Gm28051, Tmem60, Rspo2, Lrig3, Pnpla6, Ivd, Cipc, Ptch1, Csnk1g1, Cd81, Kctd21, Pnkd, Rnf216, Rrp36, Cdc14b,
Arhgap6, Acat1, Tpd52l1, Mapk1ip1l, Ndufc2, Rsrc1, Gatb, Atp10d, Zmpste24, Rbak, Rgs3, Cflar, Ogdh, Slc43a2, Sh3kbp1, Enoph1, Usp35, Mdn1, Tsc1, Tfg, Itsn2, A130057D12Rik, Ctbs, Macrod1, Magi2,
Nes, Rlim, Fbxo7, Cnpy4, Sftpb, Cd9, Tbc1d20, Herc6, Phka1, Kifc5b, Lox, Pyroxd1, Cabin1, Dnaaf10, Akr1b8, Babam2, Mcm3ap, Bak1, Hacd2, Slc43a1, Tmem38a, Zfp563, Cyb5d2, Amn1, Zbed4,
Gtf2a1, Ostc, Cisd3, Gorasp2, Pknox2, Msantd1, Ifi27, Mcoln1, Copg1, Ndufaf3, Baz2a, Rbm12b2, Cspg4, Spry2, Col27a1, Dpp3, Oma1, Ecpas, Nap1l4, Maml3, Pet117, Abt1, Tbc1d2b, Pex5, Cask,
Nans, Tspyl4, Eif2b4, Prmt5, Dennd4c, Ccdc124, Il23r, Taf13, Dnm1, Gadd45b, Zer1, Fancc, Snrpd3, Tbk1, Cdkal1, Fnbp1, Gorasp1, Suox, Cdk5rap2, Ssh1, Snapc2, Dapk2, Vps26c, Mbd6, Rbpj,
Zfp282, Pelo, Ptgr2, Adarb1, Aars2, Pkn3, Ccdc137, Nup35, Commd1, Gm5447, Paf1, Tmem97, Usp32, Cd276, Hspa8, Isy1, Abr, Mrto4, Pkia, Kdm5a, Zc3hav1, Ccdc159, Lrrc41, Tm2d2, Bola1,
Nt5dc3, Cyth3, Aurka, Pdf, Slc30a5, Il21r, Peli1, Slc49a3, Pxdc1, Thap12, Parg, Sos1, Zc3h10, Nelfb, Nog, Vps25, Kri1, Ahdc1, Ndufs2, Scara5, Erap1, Supt5, Arl6ip1, Zfp764, Fhdc1,
Ccn1, Pyurf, Ndufa1, P4hb, Tamm41, Npm3, Asb3, Nup50, Kpna7, Maf, Omd, Atg14, Usp16, Ushbp1, Ipo5, Nckipsd, Cdc16, Snrnp35, Nfu1, Eva1c, Nfs1, Ttc39a, Cndp2, Pon2, Gmfg,
Ush1g, Ubac1, Tox4, Emc7, Fzd1, Nubpl, Ptpre, Slc6a19, Sqor, Hyi, Galk2, Prrc2a, Nppb, Ptgs1, Xpnpep3, Myo1b, Rab5if, Dennd5b, Zfp784, Pde4b, Gtse1, Rps3, Blcap, Morf4l1, Tusc2,
Mrm1, Ago3, Nudt3, Rbmx, Usp25, Capza2, Rab29, Rab3il1, Mrps31, B4gat1, Slc35a5, Pcdh18, Poc1b, Nuf2, Alg12, Ccdc14, Meaf6, Eif5a2, Gcat, Ttc38, Hmgn2, Smim29, Mxi1, Spon2, Bod1l,
Cdc25c, Zfp704, Tnc, Acad10, Rlf, Zfp592, Polr1h, Set, Ikzf5, Tmem82, Tnfaip8l1, Tgm2, Psme3, Slc25a1, Chrna10, Plekhm3, Wbp11, Mmab, Mtres1, Cotl1, Srsf11, Cdc42, Slc20a1, Fbxo32, Zyx,
Gja3, Sys1, Slc35h1, Gprc5c, Thyn1, Vegfa, Vwa8, Faf2, Tmed3, Wdr89, Zfp455, Slc39a14, Pigw, Lmnb1, Epc1, Chd6, Kif14, Cwc15, Bbc3, Rhobtb2, Brca2, Sh3gl1, Gps2, Rxrb, Scarb2,
Spata17, Ap4b1, Pdgfra, Ppp1r15a, Rev3l, Rgma, Zxdc, Ring1, Mrpl49, Uggt2, Crlf3, Smn1, Smchd1, Psme4, Slc39a3, Adam15, Abcd4, Nfkbil1, Pmp22, Epb41l4a, Atg12, Plcxd1, Abtb2, Tmpo, Kdm5b,
Ubl5, Cebpa, Utp3, Glt8d1, Paqr8, Dimt1, Xrcc4, Pskh1, Abhd17c, Rps26, Gm28036, Mier1, Ubr4, Arhgef12, Sema6a, Sorl1, Acvr1, Zdhhc18, Plb1, Ptprs, Tmem132c, Cdc6, Nfia, Wbp1, Lgals1,
Tsen2, Dars2, Rab7, Tmbim1, Npr1, Ogdhl, Ubl7, Tbc1d25, Zfp438, Hcfc1r1, Wdr12, Uqcc5, Sntb2, Atp6v0a2, Cntrl, Atp6v1f, Mrgprf, Galr3, Dad1, Metap1d, Ube2l3, Armc7, Ccne2, Rin2, Iqch,
Mrpl20, Usp33, N4bp1, Gtf2e1, Alkbh4, Nufip2, Ddo, Sh2b1, Helb, Fam98b, Tnrc6a, Psmg2, Erlin2, Arrdc1, Slc31a1, Kiaa0895, Prkg2, Btbd2, Ss18l2, Brca1, Clpb, Mettl9, Hmcn2, Sdc1, Man1c1,
Itsn1, Tcirg1, Meig1, Klf7, Shq1, Atpaf2, Kctd10, Ciz1, Clta, 3300002I08Rik, Mbip, Topbp1, Unc5b, Fbxo45, Gpx8, Sec22b, Fkbp5, Pld3, Fus, Vezf1, Sarm1, Gdi1, Swap70, Noc2l, Aktip,
Bcl9, Gatad2b, Donson, Sirt7, Polr3a, Gpatch8, Tor3a, Tsfm, Trappc2, Smg5, Thnsl1, Obsl1, Sgca, Tmem203, Med12, Hmga2, Ccnh, Layn, Rbm3, Itpripl2, Pfn2, Rarg, Trim3, Vps72, Acbd3,
Gba1, E2f4, Ap4e1, Vps37d, B9d2, Kank1, Adgrl2, Srd5a3, Mrps18b, Gpd2, Vwf, Lyar, Ythdf2, Serf1, Rmc1, Wdr83, Prr11, Scyl2, Fam110b, Commd7, G6pc3, Dhx58, Saxo6, Anapc13, Zfhx2,
6430550D23Rik, Cnih4, Tmeff1, Nup43, Smc2, Champ1, Lrrc47, Sbno2, Dicer1, C2cd5, Hps1, Psmg3, Csnk2a2, Prpf39, Larp6, Hemk2, Nisch, Tpt1, Nme1, Ak1, Neu3, Kdm4b, Trap1, Kdm3a, Osbp,
Gprasp1, Psma6, Tent5a, Rptor, Fech, Paqr3, Mtg2, Ttc12, Nfib, Atp5me, Zfyve26, Agtpbp1, Mrfap1, Exosc7, Gadd45a, Tax1bp1, Slc27a4, Rtn4, Map4k2, Col23a1, Rnpepl1, Adam17, Bag3, Impdh2, Zbtb26,
Rps6, Ccdc25, 5330417H12Rik, Vma22, Cops6, Cdc40, Arid3b, Kif13a, Wdr24, Tmem147, Znrd2, Colgalt1, Atg101, Ttc19, Fmod, 1810049J17Rik, Ap1g1, Mapre1, Scfd2, M1ap, Actn3, Nacc1, Cpt1c, Gnl2, 4930503B20Rik,
B3galt4, Tspan31, Trappc14, Epb41l3, Ube2g1, Prr14l, Crkl, Cop1, Adam12, Zmym4, Yy2, Ppp2r1b, Exoc7, Ehbp1, Myc, Gars1, Gprc5b, Pomt1, H3c2, Sox4, Ska2, Tmem208, Cnot6l, Glt28d2, Arhgap18,
4833439L19Rik, Gtpbp1, Saal1, Cercam, Susd6, B4galt3, Haus4, Prx, Micu2, Rps9, Cdk2ap1, Add1, Faim, Pxn, Zbtb22, Cdk2, Emc1, Atp5pf, Rgl2, Lamtor5, Nudt13, Ncbp1, Ppp1r16a, Dcaf17, Ltv1,
Ddx19b, Rbm19, Rraga, Fam168b, Ccdc38, Akr1b1, Kdelr3, Ift27, Phf14, Tmem230, Tefm, A4galt, Vamp1, Ccdc148, Zbtb47, Arl6ip5, Zfp607b, Ergic3, Lnpk, Stx5a, Cspp1, Adnp, Gpr137b, Eef1b2, Fmnl3,
Twf2, Aox3, Mtf1, Gabarapl1, Fbxo36, Tesmin, Zfp507, Casc3, Bckdk, Col6a2, Gm10974, Chst15, Nr2f2, Pde4dip, Mpdu1, Tram1, Etfrf1, Brf2, Clcc1, Lrwd1, Pimreg, Fam120a, Ripk1, Atp6v0c, Tmem9b,
Lsm12, Brms1, Cdc20, Nrtn, Optn, Cavin3, Wdr37, Secisbp2, Psmb4, Gab2, Ccdc90b, Gclm, Tsc22d4, Fundc1, Tmed9, Gins1, Unc13a, Zfp146, Dock9, Fmn1, Msl1, Nsun3, Atad5, Fnta, Bbs1,
Ssu72, Nabp2, Emc3, Mtnr1a, Actl6a, Pcgf1, Arl6ip6, Vrk3, Pex10, Timcc, Copz2, Hbq1b, Utp25, Hdac10, Zfp449, Psmc3, Mrps6, Rnf146, Fkbp7, Hace1, Ubqln4, Sgo2, Coxfa4, Rcc1l, Tas1r1,
Tcf12, Tmem161b, Gtpbp6, Shank3, Shprh, Chd8, Igtp, Ciapin1, Pstpip2, Krabd3, Map4, Prepl, Zbed3, Ptp4a2, Usp42, Trappc3l, Siah2, Mras, Col26a1, Rsbn1, Sez6l2, Slk, Lrch4, Igsf9, Vcf1,
Kctd2, Dcxr, Sbds, L3hypdh, Rad9a, Wdr11, Nol9, Hs6st1, Rab3a, Oser1, Lonp2, Atp11b, Rbm10, Atf7ip, Cip2a, Wdr43, Egln1, Rabl3, Mthfsl, Cc2d1b, H2az1, Capn15, Ndufa12, Mnd1, Tarbp2,
Rfwd3, Mtpn, Sap30, Hdac8, Ccdc93, Hrh3, Bahcc1, Ndc80, Rapgef2, Atp5mk, Mapk14, Kbtbd11, Srsf6, Shld1, Ryk, Cfap45, Rsrp1, Hnrnpl, Atxn3, Gm26920, Prrx2, Prpf38a, Slc25a29, Brwd3, Ppp1cb,
Haus8, Il6, Tfpt, Edn1, Zap70, Slc25a22, Serbp1, Cuedc2, Plekha4, Arl14ep, Noazfp, Atf2, Pip4k2c, Noc4l, Six1, Nfix, Zfp668, Jag1, Gm5464, Acap3, Pnisr, Eef2k, Sema7a, Afg1l, Cfap77,
Vps29, Htra1, Gm5111, Ankzf1, Kif7, Palb2, Dtx3l, Iars1, Ccdc66, Ccsap, Miga2, Alx1, Rnf185, Garin1b, Ap4s1, Prkch, Col2a1, Ears2, Hes1, Sema3g, Mark3, Lrguk, Alox12, Inpp5k, Selenoo,
Yipf4, Btg3, 4930523C07Rik, Dazap1, Ermp1, Mrpl54, Dctpp1, Ddx1, Tm7sf3, Castor2, Prune2, Garin1a, Fndc3a, Fbxl19, Pogz, Irak1bp1, Zfp560, Bdh2, Lfng, Tipin, Orc5, Tubb6, Mettl8, 9130213A22Rik, Zfp623,
Il12a, Lynx1, Ginm1, Oaf, Tomm20, Fbxl17, Ropn1l, Foxf2, Angel1, Mettl1, Pdia5, Slc22a4, Mtnap1, Trex1, Endov, Pdk1, Spata6, Tmem120b, Dapp1, Anp32b, Rest, Eif2b2, Rad51, Fchsd2, Rbl2,
Stard3, Pnkp, Tcea2, Lrrc8b, Itpa, Lims1, Grk2, Atp6v1g2, Coro1c, Chuk, Mfn1, Tubb5, Gpbp1, Hbp1, Hsd17b7, Hnrnpab, Invs, Rnf10, Neurl1a, Zfp655, Itprid2, Abcc10, Nploc4, Zfp61, Ppme1,
Zc3h18, Anapc5, R3hcc1l, Oxsm, Arih1, Ing3, Sema6c, Prkab2, Pinx1, Nle1, Wrn, Dip2b, Mmachc, Brcc3, Gm7008, Ephb4, Edc4, Ascc3, Ccdc50, Tgif1, Nampt, Cdc25a, Serhl, Prpf3, Zfp609,
Zfp65, Emg1, Homez, Lrrc51, Mrpl16, Ttc27, Trmt2a, Fau, Rps28, Epb41l1, Rsph3b, Huwe1, Spaca6, Fgfr2, Nos2, Casz1, Ahcyl2, B230217C12Rik, Urgcp, Vip, Zfp553, Tas2r41, Parn, Dpysl5, Golim4,
Tmem216, Egr1, Cbx6, A630001G21Rik, Klhdc10, Rpf1, Kcnj4, Xpot, Asxl2, Nup88, Mpi, Brap, Mlf2, Ern1, Ppp3cc, Clhc1, Rab37, Anxa8, Atxn1l, Riox1, Abhd18, Fbln2, Prrc2c, Tpr, Sco1,
Tmem150a, Rc3h2, Slc39a9, Calhm2, Cstf2, Slc66a1, Tma16, Mdc1, Mfhas1, Rab5b, Paxbp1, Nme7, Adh5, Taf1a, Kansl1l, Creb5, Pex3, Cfap20, Lipe, Zfp219, Smndc1, Prrg2, Oxr1, Tlr1, Pbk,
Fstl1, Mrpl12, Zfp938, Tanc1, Snrnp200, Fam110a, Nrp2, Vgll4, Rpn2, Rnft1, Clpx, Crip2, Rad54l2, Tnpo2, Ppm1l, Bnip2, Scn3a, Zfp113, C1rb, Gtf2e2, Pigu, Ndufaf6, Klhl20, Rbms1, Gm42791,
Cnot6, Ddr2, Stat6, Apex2, Tmem101, Trpm7, Ube2z, Sgpp1, Hyal2, Epb41l5, Mfsd1, Arhgef7, Brd3, Rpl12, Ccdc192, Dennd6a, Tmem209, Timm9, Znfx1, Nucks1, Tgfbr2, Rfk, Zdhhc21, Zbtb20, Acly,
Tnfrsf14, Papola, Zmynd12, Alg11, Mfge8, Gdf9, Megf10, Camk2d, 4933415A04Rik, Myl6, Spata13, Hypk, Blvrb, Natd1, Foxo4, Elk4, Snu13, Whr1, Tshz1, Tatdn1, Brf1, Tbx3, Pdzd8, Pex14, Ankrd44,
Naa16, Smarcc1, Aamdc, Prelid1, Commd1b, Irf2bp1, Ogt, Pofut1, Uso1, Aebp2, Btbd16, Magohb, 2010315B03Rik, Cfap97d1, Styx, Timm17b, Acsl1, Enkur, Zfp622, Atxn7l3b, Dot1l, Map6, Srrm1, Lhx1, Ambra1,
Trdmt1, Dis3l, Edc3, Chmp1b2, Mettl18, Ccdc82, Actr3, Galns, Vmp1, Polr2c, Eif4a2, Chid1, Ccin, Brpf1, Eci1, Dgat1, Efna1, Mms22l, Spg11, Zfp345, Slfn3, Tgds, Cyp21a1, Zfand3, Kcna7,
Fbxo8, Lrrc46, Ift43, Id3, Sf3b4, Drc3, Armc8, Pitpnm3, Dhx16, N4bp3, Gins4, Unc50, Cfap97, Dxo, Vit, Exosc4, Tmem164, Aak1, Rnf103, Prmt7, Kdelr1, Cbfb, Ech1, Tfam, Tfb2m,
Vcan, Atg4d, Uchl3, Pgam1, Cdkn1a, Sowahc, Haus1, Vdac2, Taok2, Ackr4, Slc39a13, Lins1, Nemf, Fam53c, Ccdc12, Nemp2, Prdm2, Pum2, St13, Abhd17a, Lgr6, Erp44, Nxn, Ypel3, Mcub,
Adam19, Gtf2b, Srsf3, 1700003F12Rik, Dtx4, Astl, Aldh3b1, Ephb6, Abtb1, Them6, Cep70, Zbtb11, Ppard, Napg, Casp8ap2, Bmi1, Ccdc86, A330017A19Rik, Niban2, Prkci, Carmil1, Lrp2bp, Ank3, Zfp954, Pds5b,
Stk16, Nek9, Arid1b, Zbtb38, Pak1ip1, Cbx8, Frs3, Zfp513, Eif3g, Gli2, Pgam5, Auts2, Tmem260, Gstz1, Akap13, Gm3625, Ccnb2, Lemd1, Gpa33, Arpc2, Adgra1, Hapln4, Tyw5, Hint3, Gnpat,
Haus2, Kdm7a, Pir, Slc39a11, Oscp1, Exosc10, Cul5, Hipk3, Kcnk10, Selenop, Cmtm6, Hnrnpm, Lnx2, Ptpn4, Spsb2, Acbd6, Mettl26, Aunip, Lrsam1, Septin1, Trim35, Rps4x, Kcnb1, Atp6v1b2, Mapre3,
Pan2, Arrb1, Shisa4, Cbarp, Ndufa11, Trim39, Rnf170, Rbm43, Ankef1, Naxd, Rtcb, Khnyn, Zfp661, Atg3, Necap2, Ppp1r10, Zfp493, Actb, Gadd45g, Polr2i, Slc26a2, Asb15, Pwp1, Luc7l, Alyref,
Fitm2, Memo1, Fbxo28, Arl5a, Unc45a, Zfp260, Kbtbd3, Ppp1r8, Klhl33, Aasdh, Rab18, Rpl15, Ptrhd1, Wbp2, Tbl3, Sumo1, Glt8d2, Tnni1, Gnb2, Npc2, Fkbpl, Psma7, Fat1, Inip, Tbc1d13,
Dpm1, Zbtb14, Rab5a, Tnni3, Foxj1, Cimap1c, Cebpb, Dok4, Ramac, Cyp27a1, Hrob, Cab39, Sinhcaf, Fbxo42, Creb1, Poll, Vamp3, Ndufaf4, Tbx18, Casp12, Mybl2, Dock4, Cfl2, Ifi205, Mrps17,
Epas1, Nxt1, Ythdf3, Cnksr3, Patj, Gpr146, Srgap2, Slmap, Mtch2, Topors, Cnih2, Tuba1b, Ric1, Adamts4, Ncapg, Atoh8, Mpv17l, Inpp5e, Cox5a, Acsbg2, Nup214, Mfap1b, Tmem132a, Wars2, Nup54,
Rhobtb3, Ccl9, Ino80b, Mpst, Nat8f1, Eid2b, Casq1, Grb2, Dkk1, Naxe, Gulp1, Vasn, Prdm11, Marchf2, Ric8a, Mtx3, Bbs5, Trip6, Pigq, Nipsnap3b, Kctd5, Raly, Phlda3, Zfp961, Tgfbr3,
Exoc6b, Mapkap1, Rnasek, Ano6, Esr2, Spata24, Dolk, Nf1, Cul2, Ublcp1, Gabarap, Gprasp2, Lrrc14, Csnk1g2, Ly9, Gpr35, Mab21l3, Nckap1, Hcfc2, Rbm26, Cd109, Snx8, Fyttd1, Smpd2, Wapl,
Pde12, Slc35b3, Fzd8, Gart, Arglu1, Clasp1, Gtf3c4, Mylk, Cfap298, Uimc1, Abhd3, Dnm3, Fbxw4, Rpl6, Wnt4, Bpnt2, Cox5b-ps, Ube4a, Cyp20a1, Ube2e2, Lrriq3, Gm28557, Zw10, 4931422A03Rik, Cracr2a,
Hexd, Dcaf7, Mims1, Rras, Hk3, Sox9, Cabyr, Ofd1, Spata33, H1f10, Dact3, Ly6a, Arfrp1, Gemin2, Apold1, Arl2, Snx14, Slc1a5, Hmgcl, Trip13, Zfp667, Hepacam2, Fkbp1a, Fam171a1, Naa60,
Sema3b, Rit1, Litaf, Dnajc30, Cenpl, Xrcc3, Scaf8, Atg5, Phactr4, Bcas3, Osbpl11, Terf2ip, Oxnad1, Psmd14, Ptcd3, Cox7c, Srp9, Myo7a, Med6, Exosc8, Ggct, Recql4, Gprin3, Kdm8, Tab2,
Nsrp1, Cutc, Bud31, Akap7, Efhd2, Golga4, Srd5a1, Nrf1, Ubr3, Lrrc24, Ewsr1, Prr29, Snx21, Pax9, Ell2, Tm9sf2, Plekha3, Shoc2, Nelfa, Rtl8b, Usp20, Serinc1, Dlst, Daglb, Tsc22d3,
Cenpe, Duoxa1, Kalrn, Tmem35b, Wdr18, Armc9, Eef2, Klhl11, E2f7, Matr3, Pard3b, Zfp809, Eogt, Chd2, Cfap52, Ndufa3, Jmjd4, Ssbp3, Rplp2, Cpd, Fxr2, Faap100, Nfkbib, Trappc10, Ablim3,
Zscan29, Zfp354a, Pola1, Pde4a, Srrt, Ttc9b, Rbm6, Vps36, Lenep, Uvrag, Commd2, Clec2d, Washc4, Itprip, Ube2w, Gm42688, Ddi2, Relt, Esco2, Eif2a, Inca1, Pde1b, Ccdc40, Usp6nl, Pdzd4,
Tmem39a, Sirt6, Adar, Acss2, Septin4, Phf20, Rnpep, Vps33a, Pdss1, Mrps22, Zfp942, Akr1a1, Zfp106, Scnn1g, Sdhd, Ccdc28a, Gamt, Popdc2, Sec22c, H13, Med21, Mafa, Msh4, Sub1, Epb41l2,
Enc1, Eml4, Paip2, Brk1, Ssb, Pqbp1, P4ha1, Cacng3, Ddb2, Trnt1, Slc25a16, Kcnn4, Pigo, Synj2, Clk2, Bcs1l, Crls1, Apmap, Snf8, Naa38, Asb8, Slc5a6, Tsen34, Fam72a, Tcp11l2,
Polr1g, Prodh, S100a11, Zbtb49, Drg2, Trmt10c, Cenph, Cdk5rap1, Tnfaip6, Hus1, Tns3, Lysmd1, Tmem222, Rnase4, 4933424G06Rik, Rab3gap2, Zfp213, Mkrn2, Nsa2, Heg1, Gas2, Pcdhb5, Mt1, Zng1, Hoxa3,
Ctc1, Med31, Ggt1, Iqgap3, Nub1, Cep95, Sbk1, Ccndbp1, Spop, Rhbdd1, Sgcd, Gnaq, Rnf38, Cdc73, Snrpa, Trim41, Lrrc14b, Iffo2, Abhd17b, Nav2, Apbb1ip, Scnn1a, Mcrs1, Tufm, Tnfrsf23,
Cat, Snx1, Arl1, Pofut4, Psmd6, Rps10, Guk1, Trmu, Mysm1, Dph6, Gipc2, Gng5, Xpo7, Tcp1, Rufy3, Supv3l1, Isl2, Med8, Fubp1, Dcun1d3, Ppp1cc, Tnfaip2, Pfkm, Mob4, 2700049A03Rik,
Tm2d1, Rad52, Polm, Elmo2, Phrf1, Dpm2, Trappc4, Sod3, Mettl28, Cops2, Gatad2a, Nuak1, Ptprg, Ppp2ca, Dzip3, Rab11fip2, Ctdsp2, Nsl1, Ppp5c, Eaf1, Notch1, Gabbr1, Zfp959, Pdgfd, Zc3h6,
Npdc1, Naga, Snx12, Skic8, Sdf4, Plekhh3, Frmd6, Syn1, Rpl37, Ctso, Rnf166, Cpsf3, Insig1, Arpc5l, Tmem70, Cnbp, Ndufa8, Ubr7, Psme3ip1, Atp8b5, Rnf122, Ccdc134, Ninl, Snai2, Eri2,
Cd47, Clcn4, Ppp4r1, Lrrfip2, Ndrg3, Ssrp1, Ccnd3, Tbxas1, Mettl27, Rbm42, Crim1, Slc39a6, Rfc5, Slc22a5, Srfbp1, Ctnnbl1, Fam13c, Col7a1, Casp2, Gnpda1, Ino80c, Unc13b, Zfp672, Zfp580, Sfxn5,
Bcat1, Atxn1, Zswim2, Tnfaip3, Igsf11, Usp12, Macir, Snrpf, Myo18a, Rab33b, Gm27029, Cpsf6, Tmem62, Slc3a2, Tmem163, Fam53b, S1pr1, Metap2, Snrpc, Senp8, B9d1, Romo1, Zfp13, Plekha8, Sap30bp,
Fchsd1, Drc8, Tmem223, Phyhd1, Psmb3, Nup93, Plcb4, Rab3ip, Anxa1, Ugdh, Arhgef19, Aknad1, Rpl22, Zfp799, Rnf115, Pcca, Rab4a, Ttc4, Slc39a10, Vps37a, Tmem39b, Chsy1, Cep128, Lta4h, Taf8,
Cct6b, Kif5c, Gm43302, Six5, Nkiras1, Lcorl, Tmem205, Elac1, Fbxo48, Vim, Tomm40l, Csf1, Stambpl1, Sertad2, Dbndd2, Sdha, Ttc7, Rapgef3, Haspin, Pstk, Alkbh6, Dexi, Mylip, Rrm1, Sdad1,
Tmem135, Slc7a6, Mrpl13, Chrm5, Dbr1, Snrnp70, Tmem229b, Evi2b, Rbfox2, Nlrx1, Ahnak, Thap11, Fam162a, Grpr, Comt, Nudt6, Ramacl, Gfi1b, Dnajc6, Atp7a, Eif2s3y, Fbxo24, Ndufb3, Pigm, Hsd17b8,
Rad17, Cwc27, Cnnm2, C1rl, Zfp787, Rps5, Pard3, Rnf144b, Thoc6, Epdr1, Lrrc49, Brd9, Ctif, Kat14, Plk2, Tmed2, Kif9, Tubb4b, Med27, Ferry3, Hddc2, Capn2, Psmd5, Eif4a3, Grn
